Organism: Homo sapiens
Source: DisGeNET, all sources
Class: Finding

Score 0.1 to 0.3 (10):
CHRNG, COL11A1, HPGD, LBR, TBCE, TBX15, KIAA0586, SETBP1, CSPP1, RNU4ATAC

Disease: Long clavicle
UMLS: C0426808
